# cytoskeleton organization

Organism: Macaca mulatta
Source: Gene Ontology annotations
Aspect: biological process
Further genes annotated only to more specific terms: 925
Evidence codes: IBA biological aspect of ancestor; IEA electronic annotation; ISS sequence or structural similarity

A process that is carried out at the cellular level which results in the assembly, arrangement of constituent parts, or disassembly of cytoskeletal structures.

Genes annotated directly (4):
- CCL3 (chemokine (C-C motif) ligand 3): involved in, ISS
- FGD1 (FYVE, RhoGEF and PH domain containing 1): involved in, IEA; IBA
- MAST1 (microtubule associated serine/threonine kinase 1): involved in, IBA; IEA
- THY1 (Thy-1 cell surface antigen): involved in, ISS

Genes annotated directly: involved in, IEA (73):
- ABLIM1 (actin binding LIM protein 1)
- ABLIM2 (actin binding LIM protein family member 2)
- ABLIM3 (actin binding LIM protein family member 3)
- ACTG2 (actin gamma 2, smooth muscle)
- ACTL11 (actin like 11)
- ACTL9 (actin like 9)
- ACTR10 (actin related protein 10)
- ACTRT1 (actin related protein T1)
- ACTRT2 (actin related protein T2)
- ACTRT3 (actin related protein T3)
- ADD1 (adducin 1)
- AGRN (agrin)
- AVIL (advillin)
- BLOC1S6 (biogenesis of lysosomal organelles complex 1 subunit 6)
- CAP1 (cyclase associated actin cytoskeleton regulatory protein 1)
- CAP2 (cyclase associated actin cytoskeleton regulatory protein 2)
- CCL11 (C-C motif chemokine ligand 11)
- CCL13 (C-C motif chemokine ligand 13)
- CCL7 (C-C motif chemokine ligand 7)
- CDC42BPA (CDC42 binding protein kinase alpha)
- CNTNAP1 (contactin associated protein 1)
- CYLC1 (cylicin 1)
- CYLC2 (cylicin 2)
- DIAPH1 (diaphanous related formin 1)
- DIAPH3 (diaphanous related formin 3)
- DMTN (dematin actin binding protein)
- DPYSL2 (dihydropyrimidinase like 2)
- FMNL1 (formin like 1)
- FMNL2 (formin like 2)
- FMNL3 (formin like 3)
- GAN (gigaxonin)
- GPR35 (G protein-coupled receptor 35)
- KRT25 (keratin 25)
- KRT4 (keratin 4)
- LMNB1 (lamin B1)
- LMNB2 (lamin B2)
- LOC106992273 (cAMP-dependent protein kinase catalytic subunit PRKX)
- LOC695267 (supervillin)
- LOC707215 (tubulin alpha-3 chain)
- LOC710110 (tubulin alpha-1C chain)
- MDK (midkine)
- MICAL3 (microtubule associated monooxygenase, calponin and LIM domain containing 3)
- PAK5 (p21 (RAC1) activated kinase 5)
- PRICKLE1 (prickle planar cell polarity protein 1)
- SEPTIN2 (septin 2)
- SEPTIN6 (septin 6)
- SEPTIN7 (septin 7)
- SEPTIN9 (septin 9)
- SIPA1L3 (signal induced proliferation associated 1 like 3)
- SNUPN (snurportin 1)
- SPTAN1 (spectrin alpha, non-erythrocytic 1)
- STK38 (serine/threonine kinase 38)
- SYNE3 (spectrin repeat containing nuclear envelope family member 3)
- TEDC1 (tubulin epsilon and delta complex 1)
- TEDC2 (tubulin epsilon and delta complex 2)
- TLN1 (talin 1)
- TLN2 (talin 2)
- TNIK (TRAF2 and NCK interacting kinase)
- TUBA1A (tubulin alpha 1a)
- TUBA1B (tubulin alpha 1b)
- TUBA3E (tubulin alpha 3e)
- TUBA4A (tubulin alpha 4a)
- TUBA8 (tubulin alpha 8)
- TUBAL3 (tubulin alpha like 3)
- TUBB (tubulin beta class I)
- TUBB3 (tubulin beta 3 class III)
- TUBB4A (tubulin beta 4A class IVa)
- TUBB4B (tubulin beta 4B class IVb)
- TUBD1 (tubulin delta 1)
- TUBE1 (tubulin epsilon 1)
- UGT8 (UDP glycosyltransferase 8)
- VIL1 (villin 1)
- VILL (villin like)

Genes annotated directly: involved in, IBA (19):
- ARHGAP10 (Rho GTPase activating protein 10)
- FGD2 (FYVE, RhoGEF and PH domain containing 2)
- FGD3 (FYVE, RhoGEF and PH domain containing 3)
- FGD4 (FYVE, RhoGEF and PH domain containing 4)
- MAST2 (microtubule associated serine/threonine kinase 2)
- MAST3 (microtubule associated serine/threonine kinase 3)
- MAST4 (microtubule associated serine/threonine kinase family member 4)
- NAA25 (N-alpha-acetyltransferase 25, NatB auxiliary subunit)
- PACSIN1 (protein kinase C and casein kinase substrate in neurons 1)
- PACSIN3 (protein kinase C and casein kinase substrate in neurons 3)
- RANBP10 (RAN binding protein 10)
- RANBP9 (RAN binding protein 9)
- SH3D19 (SH3 domain containing 19)
- SORBS1 (sorbin and SH3 domain containing 1)
- SORBS2 (sorbin and SH3 domain containing 2)
- SORBS3 (sorbin and SH3 domain containing 3)
- STRIP1 (striatin interacting protein 1)
- STRIP2 (striatin interacting protein 2)
- SYNE2 (spectrin repeat containing nuclear envelope protein 2)

Identifier: GO:0007010
Synonyms: cytoskeleton organisation
Parent terms: is a organelle organization
Child terms with annotated genes: microtubule cytoskeleton organization (475); actin cytoskeleton organization (429); cortical cytoskeleton organization (45); establishment or maintenance of cytoskeleton polarity (8); septin cytoskeleton organization (4); intermediate filament cytoskeleton organization (79); presynaptic cytoskeleton organization (3); postsynaptic cytoskeleton organization (17)
